Gene list: ion antiporter activity (GO:0099516)
Species: Caenorhabditis elegans
Database: WormEnrichr library Coexpression Predicted GO Molecular Function 2018
Set type: genes predicted for the term from their co-expression with genes already linked to it

Genes (136):
- sma-10 (Leucine-rich repeats and immunoglobulin-like domains protein sma-10)
- unc-13 (Phorbol ester/diacylglycerol-binding protein unc-13;Protein kinase C)
- tpa-1 (Protein kinase C-like 1)
- tat-2 (Phospholipid-transporting ATPase)
- dlk-1 (Mitogen-activated protein kinase kinase kinase dlk-1)
- clip-1 (CAP-Gly domain-containing linker protein 1 homolog)
- unc-103 (Cyclic nucleotide-binding domain-containing protein;Potassium voltage-gated channel unc-103)
- shw-1 (BTB domain-containing protein)
- unc-36 (Voltage-dependent calcium channel unc-36)
- kin-2 (cAMP-dependent protein kinase regulatory subunit)
- tom-1 (Lethal giant larvae homologue 2 domain-containing protein;V-SNARE coiled-coil homology domain-containing protein)
- pde-4 (Phosphodiesterase;putative 3',5'-cyclic-AMP phosphodiesterase pde-4)
- flp-11 (SPLDEEDFAPESPLQ-amide)
- unc-9 (Innexin;Innexin unc-9)
- prk-1 (Serine/threonine-protein kinase 1)
- unc-104 (Kinesin-like protein unc-104)
- C09D4.1 (putative MFS-type transporter C09D4.1)
- shl-1 (BTB domain-containing protein)
- gpa-7 (Guanine nucleotide-binding protein alpha-7 subunit)
- kcnl-2 (Calmodulin-binding domain-containing protein)
- avr-15 (Ig-like domain-containing protein;Neurotransmitter-gated ion-channel transmembrane domain-containing protein)
- twk-17 (Potassium channel domain-containing protein)
- unc-14 (RUN domain-containing protein)
- F10E7.9 (Amino acid permease/ SLC12A domain-containing protein)
- swt-1 (Sugar transporter SWEET1)
- ida-1 (Receptor-type tyrosine-protein phosphatase-like ida-1)
- pde-1 (Phosphodiesterase;putative 3',5'-cyclic phosphodiesterase pde-1)
- flp-7 (TPMQRSSMVRF-amide 2)
- B0303.11 (Solute carrier family 12 protein B0303.11)
- best-24 (Bestrophin homolog 24)
- H10E21.5 (RING-type domain-containing protein)
- tyra-3 (G-protein coupled receptors family 1 profile domain-containing protein)
- mdl-1 (Mad-like protein 1)
- fbxl-1 (F-box/LRR-repeat protein fbxl-1)
- lgc-39 (Ligand-Gated ion Channel)
- twk-7 (TWiK family of potassium channels protein 7)
- snt-4 (C2 domain-containing protein)
- cpna-5 (Copine family protein 5)
- odr-10 (Serpentine receptor class r-10)
- sod-4 (Extracellular superoxide dismutase;Superoxide dismutase)
- gpa-2 (Guanine nucleotide-binding protein alpha-2 subunit)
- dop-3 (Dopamine receptor 3)
- cal-4 (EF-hand domain-containing protein)
- slc-36.5 (Amino acid transporter transmembrane domain-containing protein)
- pitp-1 (DDHD domain-containing protein)
- tps-1 (Alpha,alpha-trehalose-phosphate synthase)
- daf-37 (G-protein coupled receptor daf-37)
- Y70G10A.3 (Solute carrier organic anion transporter family member)
- jnk-1 (Stress-activated protein kinase jnk-1)
- F22E12.1 (BPTI/Kunitz inhibitor domain-containing protein)
- C01C4.3 (Protein kinase domain-containing protein;Putative serine/threonine-protein kinase C01C4.3)
- exp-2 (BTB domain-containing protein)
- unc-7 (Innexin;Innexin unc-7)
- shk-1 (Potassium voltage-gated channel protein shk-1)
- egl-19 (Voltage-dependent L-type calcium channel subunit alpha)
- C04E12.4 (PAW domain-containing protein)
- pdfr-1 (Calcitonin receptor-like protein 1)
- lin-18 (Inactive tyrosine-protein kinase RYK)
- kvs-3 (BTB domain-containing protein)
- plc-1 (1-phosphatidylinositol 4,5-bisphosphate phosphodiesterase epsilon-1;Phosphoinositide phospholipase C)
- camt-1 (Calmodulin-binding transcription activator homolog 1)
- tig-2 (TGF-beta family profile domain-containing protein)
- unc-43 (Calcium/calmodulin-dependent protein kinase II association-domain domain-containing protein;Calcium/calmodulin-dependent protein kinase type II)
- lgc-50 (Ligand-gated ion channel 50)
- mef-2 (MEF2 transcription factor homolog)
- lin-14 (Protein lin-14)
- unc-10 (Rab-3-interacting molecule unc-10)
- sbt-1 (Neuroendocrine protein 7B2)
- clp-4 (Calpain clp-4)
- unc-58 (Potassium channel domain-containing protein;Uncoordinated protein 58)
- flp-9 (KPSFVRF-amide 2)
- abts-3 (Bicarbonate transporter-like transmembrane domain-containing protein)
- cest-26 (Carboxylic ester hydrolase)
- dop-5 (G-protein coupled receptors family 1 profile domain-containing protein)
- pef-1 (Serine/threonine-protein phosphatase with EF-hands pef-1)
- marc-5 (RING-CH-type domain-containing protein)
- Y43C5A.3 (FIP (Fungus-Induced Protein) Related)
- gpa-3 (Guanine nucleotide-binding protein alpha-3 subunit)
- lgc-56 (Ligand-Gated ion Channel;Ligand-gated ion channel 50)
- kcc-2 (K+/Cl-Cotransporter)
- ckk-1 (Calcium/calmodulin-dependent protein kinase kinase)
- kcnl-1 (Calmodulin-binding domain-containing protein)
- ccch-1 (C3H1-type domain-containing protein)
- hif-1 (Hypoxia-inducible factor 1;PAS domain-containing protein)
- pgp-10 (P-GlycoProtein related)
- bar-1 (Beta-catenin/armadillo-related protein 1)
- jun-1 (BZIP domain-containing protein;Transcription factor jun-1)
- twk-8 (Potassium channel domain-containing protein)
- gnrr-4 (G-protein coupled receptors family 1 profile domain-containing protein)
- saeg-1 (Suppressor of activated egl-4 protein 1)
- pept-3 (Peptide transporter 3)
- cal-2 (EF-hand domain-containing protein)
- abt-2 (ABC transporter domain-containing protein)
- npr-28 (G-protein coupled receptors family 1 profile domain-containing protein)
- flp-13 (SPSAVPLIRF-amide)
- mgl-3 (G-protein coupled receptors family 3 profile domain-containing protein)
- F21D12.3 (Amino acid transporter transmembrane domain-containing protein)
- klp-4 (Kinesin motor domain-containing protein)
- ptl-1 (Microtubule-associated protein)
- pgp-11 (P-GlycoProtein related)
- kin-29 (Serine/threonine-protein kinase kin-29)
- pde-6 (Phosphodiesterase;putative 3',5'-cyclic phosphodiesterase pde-6)
- gar-1 (G-protein coupled receptors family 1 profile domain-containing protein;putative muscarinic acetylcholine receptor gar-1)
- slo-2 (RCK N-terminal domain-containing protein)
- amt-3 (Putative ammonium transporter 3)
- klu-2 (C2H2-type domain-containing protein)
- aat-5 (Amino Acid Transporter)
- gar-2 (G-protein coupled receptors family 1 profile domain-containing protein;Muscarinic acetylcholine receptor gar-2)
- ncx-4 (Sodium/calcium exchanger membrane region domain-containing protein)
- vhp-1 (Tyrosine-protein phosphatase vhp-1;protein-tyrosine-phosphatase)
- flp-18 (SVPGVLRF-amide 3)
- eat-4 (Major facilitator superfamily (MFS) profile domain-containing protein;putative vesicular glutamate transporter eat-4)
- ckr-2 (G-protein coupled receptors family 1 profile domain-containing protein)
- cka-2 (Choline kinase A2)
- gem-1 (MFS domain-containing protein)
- unc-80 (Protein unc-80)
- ace-2 (Carboxylic ester hydrolase)
- mgl-2 (G-protein coupled receptors family 3 profile domain-containing protein)
- seb-3 (G_PROTEIN_RECEP_F2_4 domain-containing protein)
- dop-1 (Dopamine receptor 1)
- gbb-2 (Gamma-aminobutyric acid type B receptor subunit 2)
- mrp-1 (ABC-type glutathione-S-conjugate transporter)
- scd-2 (ALK tyrosine kinase receptor homolog scd-2)
- avr-14 (Ig-like domain-containing protein;Neurotransmitter-gated ion-channel ligand-binding domain-containing protein)
- unc-49 (Gamma-aminobutyric acid receptor subunit beta;Neur_chan_memb domain-containing protein;Neurotransmitter-gated ion-channel ligand-binding domain-containing protein;Neurotransmitter-gated ion-channel transmembrane domain-containing protein;uncharacterized protein)
- nac-3 (Sodium-dependent high-affinity dicarboxylate transporter 3)
- unc-2 (Voltage-dependent calcium channel type A subunit alpha-1)
- snt-5 (C2 domain-containing protein)
- tax-6 (Serine/threonine-protein phosphatase 2B catalytic subunit)
- unc-77 (Sodium leak channel NALCN)
- gpcp-1 (Putative glycerophosphocholine phosphodiesterase GPCPD1 homolog 1)
- trk-1 (Protein kinase domain-containing protein)
- gbb-1 (G-protein coupled receptors family 3 profile domain-containing protein;Gamma-aminobutyric acid type B receptor subunit 1)
- egl-15 (Myoblast growth factor receptor egl-15;receptor protein-tyrosine kinase)
- egl-21 (Carboxypeptidase E)
- dop-2 (Dopamine receptor 2)
